microRNA set: positive regulation of CD4-positive, alpha-beta T cell differentiation (GO:0043372)
Species: Homo sapiens
Database: miEAA, GO Annotations indirect mature

microRNAs (142):
hsa-miR-30b-5p hsa-miR-518a-5p hsa-miR-19a-3p hsa-miR-4510 hsa-miR-3196 hsa-miR-155-5p hsa-miR-548aj-5p hsa-miR-6871-3p hsa-miR-411-3p hsa-let-7d-5p hsa-miR-4495 hsa-miR-1468-3p hsa-miR-1972 hsa-miR-6133 hsa-miR-22-5p hsa-miR-527 hsa-miR-18a-3p hsa-miR-4690-3p hsa-miR-3692-3p hsa-miR-3941 hsa-miR-4671-3p hsa-miR-4476 hsa-miR-4303 hsa-miR-548aw hsa-miR-6511a-5p
hsa-let-7c-5p hsa-miR-548g-5p hsa-miR-140-3p hsa-miR-6130 hsa-miR-4650-5p hsa-miR-548x-5p hsa-miR-3065-3p hsa-miR-362-3p hsa-miR-3173-5p hsa-miR-548f-5p hsa-miR-6869-5p hsa-miR-3182 hsa-miR-122-5p hsa-miR-19b-3p hsa-miR-1910-3p hsa-miR-5087 hsa-miR-380-3p hsa-miR-130b-3p hsa-miR-5587-3p hsa-miR-6825-5p hsa-miR-937-5p hsa-miR-6739-3p hsa-miR-379-3p hsa-miR-6851-5p hsa-miR-4290
hsa-miR-6783-5p hsa-miR-301b-3p hsa-miR-3180-3p hsa-miR-4677-5p hsa-miR-4281 hsa-miR-21-5p hsa-miR-149-3p hsa-miR-4709-3p hsa-miR-335-5p hsa-miR-4500 hsa-miR-6889-5p hsa-miR-1249-5p hsa-miR-8072 hsa-miR-3202 hsa-miR-3179 hsa-miR-885-3p hsa-miR-8060 hsa-miR-6797-5p hsa-miR-130a-3p hsa-miR-1226-3p hsa-miR-6820-5p hsa-miR-6127 hsa-miR-6861-5p hsa-miR-378j hsa-miR-142-5p
hsa-miR-5685 hsa-miR-6875-3p hsa-miR-29b-1-5p hsa-miR-3689d hsa-miR-221-3p hsa-miR-6777-5p hsa-miR-4530 hsa-miR-106b-5p hsa-miR-6883-5p hsa-miR-4728-5p hsa-miR-4445-5p hsa-miR-3180 hsa-miR-4695-5p hsa-miR-3714 hsa-miR-331-3p hsa-miR-338-3p hsa-miR-8485 hsa-miR-503-3p hsa-miR-6755-5p hsa-miR-2276-5p hsa-miR-30d-5p hsa-miR-4273 hsa-miR-7108-3p hsa-miR-6129 hsa-miR-2113
hsa-miR-6785-5p hsa-let-7b-5p hsa-miR-6799-3p hsa-miR-6839-5p hsa-let-7g-5p hsa-miR-4682 hsa-miR-4295 hsa-miR-30a-5p hsa-let-7e-5p hsa-let-7f-5p hsa-miR-30e-5p hsa-miR-615-5p hsa-let-7a-5p hsa-miR-6779-3p hsa-miR-4308 hsa-miR-3960 hsa-let-7i-5p hsa-miR-6090 hsa-miR-3936 hsa-miR-4458 hsa-miR-6752-3p hsa-miR-98-5p hsa-miR-6770-3p hsa-miR-500b-3p hsa-miR-301a-3p
hsa-miR-4632-3p hsa-miR-5702 hsa-miR-6798-5p hsa-miR-7156-5p hsa-miR-6876-5p hsa-miR-454-3p hsa-miR-4779 hsa-miR-603 hsa-miR-3666 hsa-miR-4467 hsa-miR-6816-5p hsa-miR-4707-3p hsa-miR-4708-3p hsa-miR-4266 hsa-miR-30c-5p hsa-miR-2116-5p hsa-miR-329-3p
